# PD168851

Organism: Homo sapiens
Source: Probes & Drugs

Targets (5):
- PTPA (protein phosphatase 2 phosphatase activator): biochemical pActivity 5.81
- PTPN1 (protein tyrosine phosphatase non-receptor type 1): biochemical pActivity 5.68
- PTPN12 (protein tyrosine phosphatase non-receptor type 12): biochemical pActivity 5.48
- PTPN22 (protein tyrosine phosphatase non-receptor type 22): biochemical pActivity 5.33
- YOPH: covalent; biochemical pActivity 5.79
